# forebrain neuron development

Organism: Xenopus tropicalis
Source: Gene Ontology annotations
Aspect: biological process
Evidence codes: IBA biological aspect of ancestor

The process whose specific outcome is the progression of a neuron that resides in the forebrain, from its initial commitment to its fate, to the fully functional differentiated cell.

Genes annotated directly (2):
- lhx6 (LIM homeobox 6): involved in, IBA
- lhx8 (LIM homeobox 8): involved in, IBA

Further genes annotated to more specific terms (1):
ndnf

Identifier: GO:0021884
Parent terms: is a central nervous system neuron development; part of forebrain neuron differentiation
Child terms with annotated genes: hypothalamus gonadotrophin-releasing hormone neuron development (1)
